Organism: Xenopus laevis
Source: Gene Ontology annotations
Aspect: molecular function
Evidence codes: IEA electronic annotation

Genes annotated directly (1):
- mutyh.L (mutY DNA glycosylase L homeolog): enables, IEA

GO term: purine-specific mismatch base pair DNA N-glycosylase activity
Catalysis of the removal of purines present in mismatches, especially opposite oxidized purines, by cleaving the N-C1' glycosidic bond between the target damaged DNA base and the deoxyribose sugar. The reaction releases a free base and leaves an apurinic (AP) site.
Identifier: GO:0000701
Parent terms: is a mismatch base pair DNA N-glycosylase activity
